nucleoside phosphotransferase activity
Homo sapiens, Gene Ontology annotations

Catalysis of the reaction: a nucleotide + a 2'-deoxynucleoside = a nucleoside + a 2'-deoxynucleoside 5'-monophosphate.

Identifier: GO:0050146
Parent terms: is a phosphotransferase activity, alcohol group as acceptor; is a nucleobase-containing compound kinase activity
Aspect: molecular function
Evidence codes: IBA biological aspect of ancestor; IDA direct assay; IEA electronic annotation

Genes annotated directly (1):
- NT5C2 (5'-nucleotidase, cytosolic II): enables, IDA (has input adenosine 5'-monophosphate(2-); has input inosine) PMID:1659319; IDA (has input 2'-deoxyguanosine 5'-monophosphate(2-); has input inosine) PMID:1659319; IDA (has input uridine 5'-monophosphate(2-); has input inosine) PMID:1659319; IDA (has input IMP(2-); has input inosine) PMID:1659319; 12 more
